Organism: Canis lupus familiaris
Source: Gene Ontology annotations
Aspect: biological process
Evidence codes: IEA electronic annotation; ISS sequence or structural similarity

Genes annotated directly (4):
- CEBPE (CCAAT enhancer binding protein epsilon): involved in, IEA
- CLPB (ClpB family mitochondrial disaggregase): involved in, IEA
- KDM1A (lysine demethylase 1A): involved in, IEA
- SRP54 (signal recognition particle 54): involved in, ISS; IEA

Further genes annotated to more specific terms (6):
- GATA1 (GATA binding protein 1)
- GATA2 (GATA binding protein 2)
- JAGN1 (jagunal homolog 1)
- LBR (lamin B receptor)
- LEF1 (lymphoid enhancer binding factor 1)
- STAT5A (signal transducer and activator of transcription 5A)

GO term: granulocyte differentiation
The process in which a myeloid precursor cell acquires the specialized features of a granulocyte. Granulocytes are a class of leukocytes characterized by the presence of granules in their cytoplasm. These cells are active in allergic immune reactions such as arthritic inflammation and rashes. This class includes basophils, eosinophils and neutrophils.
Identifier: GO:0030851
Synonyms: granulocyte cell differentiation
Parent terms: is a myeloid leukocyte differentiation
Child terms with annotated genes: basophil differentiation (1); eosinophil differentiation (3); neutrophil differentiation (3)
